Organism: Candida dubliniensis CD36
Source: Gene Ontology annotations
Aspect: biological process
Evidence codes: IEA electronic annotation

Genes annotated directly: acts upstream of or within, IEA (6):
- CDC14 (phosphoprotein phosphatase)
- CDC28 (cyclin-dependent serine/threonine-protein kinase)
- CDC5 (polo kinase)
- CLB2 (B-type cyclin)
- CLB4 (B-type cyclin)
- IPL1 (aurora kinase)

GO term: positive regulation of mitotic sister chromatid biorientation
Any process that activates or increases the frequency, rate or extent of mitotic sister chromatid biorientation, the mitotic cell cycle process in which sister chromatids establish stable, end-on attachments to the plus ends of microtubules emanating from opposite spindle poles, oriented such that separation can proceed.
Identifier: GO:0140429
Parent terms: is a response to mitotic cell cycle spindle assembly checkpoint signaling; is a repair of mitotic kinetochore microtubule attachment defect; is a positive regulation of attachment of mitotic spindle microtubules to kinetochore
Regulates: positively regulates mitotic sister chromatid biorientation
